GO term: D-xylose metabolic process
Species: Nakaseomyces glabratus CBS 138
Database: Gene Ontology annotations
Description: The chemical reactions and pathways involving D-xylose, a naturally occurring plant polysaccharide.
Identifier: GO:0042732
Synonyms: D-xylose metabolism
Parent terms: is a pentose metabolic process
Aspect: biological process
Evidence codes: IEA electronic annotation

Genes annotated directly (1):
- CAGL0G09339g: acts upstream of or within, IEA
